Organism: Homo sapiens
Source: Enrichr library Rummagene transcription factors
Set type: gene sets mined from supplementary tables of open-access papers
Resource: https://rummagene.com/

Genes (50):
- ECT2 (epithelial cell transforming 2)
- LHFPL6 (LHFPL tetraspan subfamily member 6)
- CAP2 (cyclase associated actin cytoskeleton regulatory protein 2)
- MARCKS (myristoylated alanine rich protein kinase C substrate)
- FRMD6 (FERM domain containing 6)
- DDAH1 (dimethylarginine dimethylaminohydrolase 1)
- AJUBA (ajuba LIM protein)
- PMP22 (peripheral myelin protein 22)
- LRRC8A (leucine rich repeat containing 8 VRAC subunit A)
- EHD1 (EH domain containing 1)
- CSF2 (colony stimulating factor 2)
- ANKRD1 (ankyrin repeat domain 1)
- DLC1 (DLC1 Rho GTPase activating protein)
- CAVIN2 (caveolae associated protein 2)
- THBS1 (thrombospondin 1)
- TGM2 (transglutaminase 2)
- MAP1B (microtubule associated protein 1B)
- ITGB2 (integrin subunit beta 2)
- EDN1 (endothelin 1)
- CCN1 (cellular communication network factor 1)
- SLIT2 (slit guidance ligand 2)
- AXL (AXL receptor tyrosine kinase)
- DUSP1 (dual specificity phosphatase 1)
- GADD45B (growth arrest and DNA damage inducible beta)
- FSTL1 (follistatin like 1)
- SLC20A1 (solute carrier family 20 member 1)
- CENPF (centromere protein F)
- ADAMTS6 (ADAM metallopeptidase with thrombospondin type 1 motif 6)
- SCHIP1 (schwannomin interacting protein 1)
- DAB2 (DAB adaptor protein 2)
- FLNA (filamin A)
- NRP1 (neuropilin 1)
- CDKN2C (cyclin dependent kinase inhibitor 2C)
- CRIM1 (cysteine rich transmembrane BMP regulator 1)
- SERPINE1 (serpin family E member 1)
- GAS6 (growth arrest specific 6)
- PTPN14 (protein tyrosine phosphatase non-receptor type 14)
- SAMD4A (sterile alpha motif domain containing 4A)
- CCN2 (cellular communication network factor 2)
- GLS (glutaminase)
- ARHGAP24 (Rho GTPase activating protein 24)
- LATS2 (large tumor suppressor kinase 2)
- TGFBI (transforming growth factor beta induced)
- MDFIC (MyoD family inhibitor domain containing)
- S100A10 (S100 calcium binding protein A10)
- TGFB2 (transforming growth factor beta 2)
- TOP2A (DNA topoisomerase II alpha)
- AMOTL2 (angiomotin like 2)
- TRIM34 (tripartite motif containing 34)
- RHOBTB3 (Rho related BTB domain containing 3)

Gene set: PMC10022497-Table2.XLSX-ZEB1YAP1 Genes And H69 genes-ZEB1 YAP1 Activated ZEB1
Study: PMC10022497
